Organism: Rattus norvegicus
Source: miEAA, GO Annotations indirect mature

microRNAs (1):
rno-miR-27a-5p

microRNA set: nuclear retinoid X receptor binding (GO:0046965)
